protection from non-homologous end joining at telomere
Mus musculus, Gene Ontology annotations

A process that prevents non-homologous end joining at telomere, thereby ensuring that telomeres do not fuse.

Identifier: GO:0031848
Synonyms: protection from NHEJ-mediated telomere fusion
Parent terms: is a telomere maintenance in response to DNA damage; part of telomere capping
Aspect: biological process
Evidence codes: IBA biological aspect of ancestor; IDA direct assay; IEA electronic annotation; IMP mutant phenotype; ISO sequence orthology

Genes annotated directly (7):
- Nbn (nibrin): involved in, IDA (occurs in chromosome, telomeric region) PMID:28216226; IEA; ISO
- Acd (adrenocortical dysplasia): involved in, IMP PMID:18185984
- Terf2ip (telomeric repeat binding factor 2, interacting protein): involved in, ISO
- Pot1b (protection of telomeres 1B): acts upstream of or within, IDA PMID:17053789
- Terf2 (telomeric repeat binding factor 2): acts upstream of or within, IDA (occurs in fibroblast) PMID:15968270; IMP (occurs in fibroblast) PMID:15968270 | involved in, IMP PMID:20619712; IMP PMID:24120135; IEA; IBA; 1 more
- Dclre1b (DNA cross-link repair 1B): involved in, IMP PMID:20551906; IMP PMID:20619712; IEA; ISO
- Cdk2 (cyclin dependent kinase 2): acts upstream of or within, ISO

Shown not to apply (1):
- Terf2ip : involved in, IMP PMID:20339076; IMP PMID:20622869
